Organism: Homo sapiens
Source: ChEA3 tissue library, cervix
Content: genes co-expressed with the factor in samples of this tissue

Co-expressed genes (300):
LOXL1, ITGAV, GSN, FAT4, PTPN21, CACHD1, LRIG1, DIP2C, DNAAF9, MMP16, LPAR1, MYO5A, ZNF532, ZNF491, AR, PTPN13, MYO1D, AMOT, ADAMTS7, PDGFRB, MFGE8, MYLK, BMPR2, KDR, ZNF704,
LTBP2, MAPK10, DKK3, DPYSL3, GPRASP2, PCDHGA4, ESR1, TRHDE, PDE5A, PDGFC, JCAD, FLNC, CYS1, DCHS1, MAP4K5, PRR16, ISLR, PDZRN3, PCDHGC3, TPST1, LRFN5, FAM171A1, SEMA3C, MEGF10, KIF3C,
MMP14, TGFBR2, TSPAN9, RASL12, PCDHGA2, ABCA9, ZCCHC24, IL6ST, CCDC80, HPSE2, GAS6, HS3ST3A1, ANKRD35, SGCD, NYNRIN, MAGEL2, SFRP1, FMOD, GLI3, CTTNBP2, PCDHGB3, CYP7B1, TENM4, GPR176, EVC,
FRZB, LRRN1, THBS2, PKD2, TSPYL5, EVC2, NFATC4, KIAA1755, NIPAL2, HYDIN2, THY1, PCDHGA11, SASH1, RPS6KA2, LAYN, ADAM33, PNMA8B, COL8A2, NOMO3, NDN, MAP6, TACC1, CYYR1, TBC1D2B, RNF144A,
AKAP11, EHD3, GRIA3, PCDHGB4, CSDC2, C1QTNF7, TRIB2, SULF1, SLC2A12, APBB1, AC013461.1, MAP1A, PCDHGA3, AEBP1, EDNRA, EPHB6, MXRA5, RSPO1, SRPX, NR2F2, MAP1B, KLF17P2, TLE1, RP11-578F21.10, HMCN1,
PCDHGB5, BGN, C12orf75, SNX18, IRS1, TSHZ3, CORO2B, PLPP4, COL6A2, RARB, NRP2, COL14A1, KCNK2, HHIPL1, COL6A1, GAS2, FZD7, SRPX2, TSPAN11, SNCAIP, GPRC5B, UBE2Q2, CADPS2, TRO, PCDHGB2,
HFM1, GNA14, CPXM1, MRC2, GPRASP1, PCDHB5, RND3, ZNF135, EMILIN1, SNAP91, PTK7, MDK, MICAL1, SEPTIN11, TMEM132D, F2R, AKAP19, PCDHGB7, TGFB2, FNDC4, NEFM, WBP1L, PAMR1, NFIX, SH3PXD2B,
C14orf132, NRP1, PCDHGA7, CCSER2, NREP, OLFML2A, SALL1, KIDINS220, IL33, CALHM2, XG, PTPRG, AASS, CDH20, STARD13, SGCB, NR0B1, OLFML3, ZNF827, FAP, CTSO, C1orf21, RAMP2, FRMD4A, COL12A1,
AXIN2, KCNMA1, ZSCAN23, FSTL1, TAGLN, HEPH, CLIC4, PTPRD, CDH13, PTPRK, ASAP3, METTL24, LOXL4, ADD1, SLC7A8, AUTS2, PKIA, NPR2, LRCH1, PTGFR, ETV1, SELENOP, KLHL4, CCDC8, ZNF214,
SERPINF1, BACE1, DKK1, ZNF454, TMEM204, SGIP1, TCAF1, CYP2U1, LAMB1, ACSS3, FOXO1, COL6A3, ADGRL3, TUBA1A, RAB23, COL1A1, CLIP2, H2BW2, SPON2, TMEM200A, TEK, SERPING1, LL0XNC01-240C2.1, YAP1, MOXD1,
LAMA4, CNTN4, RBM24, PRUNE2, C1R, DPP4, MICU3, COL16A1, CSRNP3, CYBRD1, SFRP4, STAG1, DOCK1, DCAF12L2, SMG6, SSC5D, PRKG2, CLIP4, CNN3, DTX3, KANK2, TMSB15A, ANGPTL2, WT1, PARVA,
FAM162B, TCEAL2, NBPF14, HS3ST5, SLC4A3, PCDHA6, CD248, MXRA8, STON1, C1S, PCDHB3, C1QTNF5, DACT1, ZDHHC1, LUM, TMEM252, PTGDR, PCDHGA12, MIMS2, BRINP1, KCND2, RAB9B, PBXIP1, SCN5A, DCN

Transcription factor: SETBP1 (SET binding protein 1)
